Organism: Homo sapiens
Source: ChEA3 tissue library, skin
Content: genes co-expressed with the factor in samples of this tissue

Co-expressed genes (300):
C11orf16, KIR2DL4, UQCRFS1P3, SRSF9P1, AC018641.7, DSCAML1, OR7E155P, RP3-382I10.2, SFTPA1, PRELID3BP5, CYP2C8, ZDHHC20P3, OR5P1P, NANOGP4, AC114812.9, MTCO1P21, RNFT1P2, CENPUP2, RP11-794P6.2, RP11-141C7.3, RP11-550I15.1, RP4-735N21.1, MAP3K19, PRDX3P4, RP11-715G15.2,
NCAPGP2, CYCSP38, RP11-129G17.2, NUTM2F, SPAG6, TCP11X2, DNAH9, CFAP77, OR8R1P, WFDC6, WDR49, CFAP99, OR7E37P, ZSCAN5DP, NME8, CIMIP2B, WDR38, CA10, HMGB1P23, AKAP14, LRGUK, RP11-434C1.6, LRRC18, OR7E36P, DRC1,
RP11-366L18.1, HNRNPDP1, OR10D1P, AQP4, CCDC187, TUBA4B, ENKUR, NUS1P2, AC073464.11, CYP2B7P, RP11-748H22.2, DNAAF1, ANKRD66, C1orf87, PIH1D2, ZDHHC11B, VWA3B, STOML3, OR52B4, RSPH1, ENO4, PLEKHG7, MORN5, MS4A15, KB-1562D12.3,
CFAP58, EGFEM1P, COQ10A, CCDC180, TCP11X1, CFAP45, CFAP206, MUC4, THAP12P7, RP11-428G5.6, FAM81B, SLC34A2, LRRC23, KATNBL1P6, SCGB3A1, SETP14, HSP90AB3P, OR2W2P, DNAH6, CFAP210, CFAP47, CAPSL, SAXO2, MRPS36P4, TPM3P7,
OR4C4P, IL5RA, HCG27, CXCL17, RP4-635A23.3, RPEL1, ABHD17AP1, RPL7P32, TPT1P12, CLEC18B, RP5-1092L12.2, DRC7, TPT1P3, OR52H2P, HMGB3P7, CDHR3, ERICH3, KRT16P2, DNAH5, PTPRT, SP140, RHOXF1, SERPINI2, SPCS2P3, CCDC60,
RP3-407E4.3, DUXAP1, SPAG17, CIBAR2, DUSP18, RP11-553D4.2, ANKDD1B, DTHD1, RGS22, RP11-255E6.5, DYDC2, CTC-535M15.1, ENPP7P2, ECT2L, DTX2P1, RP11-382A20.1, FANK1, CDY6P, SCGB1A1, RP11-566K19.5, RP1, SPEF2, CNTNAP3P2, GOLGA2P3Y, RRP7BP,
RP13-644M16.1, ALMS1, SNTN, RP11-311B14.1, FOXJ1, CP, HLA-J, DNAI4, MED21, PLEKHS1, RP11-886H22.1, LRCH4, RP11-481N16.1, SLFN14, HNRNPA1P17, DNAH3, RPL21P54, VWA3A, DNAAF3, ZNF862, PPP1R36, BNIP3P33, CFAP43, KNDC1, HYDIN,
RP11-1280N14.3, OR2D2, CTAGE15, RPS3AP47, SFTPB, RP11-468N14.11, WFDC2, SLC5A7, CFAP91, CTC-441N14.4, CNTN5, MUC16, AP000687.1, DNAH10, DRC5, AC104978.1, CLDN9, RAB40AL, CIMIP1, KIF24, NDNF, AC012358.4, BPIFB1, RP11-308N19.5, DNAH12,
MED12, CLXN, RP4-733B9.1, TEKT3, RPL29P3, ARX, SMIM35, STOX1, KIAA0825, C6, CYP11A1, AC018463.4, KCNN3, FRMPD2, ZMYND10, RP11-639F1.3, IFNA21, UBIAD1, CCDC39, RP11-1277A3.2, MAX, DRD1, SFTA3, ASB9P1, SLC35E1P1,
NPM1P24, RP3-437C15.1, RPS24P14, RP11-432F4.2, PSMA2P3, DCDC1, TRAPPC2P2, DNAH7, RP11-507K12.1, ODAD2, DNAAF11, OR52B5P, DOC2A, C16orf89, ZBBX, ZNF474, CFAP221, LRRC46, MAGIX, CCDC17, IQCH, CFAP276, RP11-191A15.1, NXF2B, DLEC1,
DRC2, REDIC1, PHACTR4, CFAP73, MEPE, RAB36, LOC102723475, RP3-382I10.3, HLA-DMA, FHAD1, PPP1R10, PRG2, PGCKA1, CFAP52, CFAP46, UCN3, CFAP126, MARCHF10, MROH9, OR51K1P, LRRIQ1, RCC2P4, ERP27, ULK4, RP11-159F24.2,
FOLR1, MUC1, AC114812.10, ARHGAP39, DENND6B, TMEM132C, SCGB3A2, MTCO3P11, PTTG2, CFAP100, MAB21L2, ANKUB1, PTRH1, CDK14, VDAC1P12, DNAI1, AADAT, AMACR, C5orf52, DNAH1, DNAH11, TSPAN19, AC007875.2, AC074367.1, LMNTD1

Transcription factor: E2F8 (E2F transcription factor 8)
